intrinsic component of peroxisomal membrane
Homo sapiens, Harmonizome dataset GO Cellular Component Annotations

The component of the peroxisomal membrane consisting of gene products and protein complexes that have some covalently attached part (e.g. peptide sequence or GPI anchor), which spans or is embedded in one or both leaflets of the membrane. (Gene Ontology, GO_0031231)

Link: http://amigo.geneontology.org/amigo/term/GO:0031231
Set type: cellular component
Association: gene-cellular component associations from curated gene annotations
Measurement: association by literature curation

Genes (14):
PEX12 PEX11B PEX3 FIS1 PEX26 SLC25A17 PEX16 PEX11A SLC27A2 PEX13 PEX2 PEX11G ABCD1 PEX10
